Organism: Macaca mulatta
Source: Gene Ontology annotations
Aspect: biological process
Evidence codes: IEA electronic annotation

Genes annotated directly (1):
- AP2M1 (adaptor related protein complex 2 subunit mu 1): involved in, IEA

Further genes annotated to more specific terms (118):
A0A1D5QGH4, AMPH, AP2A1, AP2A2, AP2B1, AP3B2, AP3D1, AP3M1, AP3M2, ATG7, ATP6AP1, ATP6AP2, ATP6V0A1, ATP6V0A4, ATP6V0D1, ATP6V1B1, ATP6V1B2, ATP6V1C1, ATP6V1D, ATP6V1G1, ATP6V1G2, ATP6V1G3, ATP6V1H, BLOC1S6, BLTP1,
BRSK1, BSN, CADPS, CADPS2, CALY, CANX, CAPN2, CDH2, CPLX1, CPLX3, CPLX4, CTNNB1, DIAPH1, DNAJC6, DNM1, DNM2, DNM3, DOC2A, DOC2B, DOC2G, EFR3A, EPHX4, EPS15L1, FCHO2, GIT1,
GIT2, ITSN1, ITSN2, MX1, MX2, MYO6, NAPA, NLGN1, NLGN3, OPHN1, OTOF, PACSIN1, PCLO, PIK3C3, PPFIA3, PRRT2, RAB3A, RIMS1, RIMS2, RIMS3, RPH3A, RPH3AL, SH3GL1, SH3GL2, SLC17A5,
SLC17A6, SLC17A7, SLC17A8, SLC18A1, SLC18A2, SLC32A1, SNAP23, SNAP25, SNAP29, SNAP47, SNAPIN, SNCA, SNCB, SNCG, STON2, STX11, STX19, STX1A, STX1B, STX2, STXBP1, STXBP2, STXBP3, SV2A, SYN1,
SYN2, SYN3, SYNDIG1, SYNJ1, SYNJ2, SYT1, SYT11, SYT13, SYT2, SYT4, SYT5, SYT7, SYT8, SYT9, UNC13A, UNC13B, UNC13C, VAMP2

GO term: vesicle-mediated transport in synapse
Any vesicle-mediated transport that occurs in a synapse.
Identifier: GO:0099003
Parent terms: is a vesicle-mediated transport
Child terms with annotated genes: synaptic vesicle exocytosis (47); synaptic vesicle budding from endosome (2); postsynaptic neurotransmitter receptor internalization (5); synaptic vesicle cycle (116); clathrin-dependent synaptic vesicle endocytosis (2)
